Organism: Homo sapiens
Source: MSigDB 2026.2.Hs, GO biological process

Members (6):
CRIP1 FGFR2 MMP2 NKX3-1 SOX9 SULF1

Set: GOBP_PROSTATE_GLAND_MORPHOGENESIS
prostate gland morphogenesis
Exact source: GO:0060512
